Gene set: nifedipine TTD 00009669
Species: Homo sapiens
Database: Enrichr library DSigDB
Set type: genes related to a drug: targets, kinase assay hits, perturbation signatures and literature links
Resource: http://tanlab.ucdenver.edu/DSigDB/DSigDBv1.0/

Genes (46):
ABHD5 AHR ALDH1A1 APBA1 AR ATAD5 ATXN2 BAZ2B CACNA1B CACNA2D1 CACNG1 CBX1 CYP19A1 CYP1A2 CYP2C19 CYP2C9 CYP2D6 CYP3A4 DRD1 DRD3 EHMT2 GAPDH GMNN HIF1A HPGD
HSD17B10 KCNJ1 KDM4E MAPK1 MAPT MDM2 MDM4 MPHOSPH8 MPI NFE2L2 NFKB1 NR1H4 NR1I2 NR3C1 PLIN1 PLIN5 PRKN RGS4 SLC12A5 TDP1 VDR
